Organism: Homo sapiens
Source: ChIP-Atlas target genes
Method: ChIP-seq peaks within 1 kb of the transcription start site, averaged over public experiments; at most 1,000 genes are listed

Genes ranked by mean peak score (1000):
NPAS4, ANKRD13C, DHX16, XKR7, MTRNR2L2, IQSEC3, CRK, UBQLN4, FBXW8, HTR5A, WDR74, MTRNR2L8, CELSR3, RAPH1, NEDD1, DRAM1, PPP5D1P, CALM3, MFAP3, FAM114A2, CPLX2, SH3PXD2B, EPHA10, L1CAM, PRR29,
LRRC25, GLRA1, JAG2, AXIN2, COPS5, CYB5R4, PI4K2A, TFB1M, MRPL2, KLC4, PDE8A, COL16A1, SUPT3H, ZNF182, SPACA5, RGPD2, RGPD1, VAMP5, MAPK8IP2, PPP4R1, ACTR3B, PARVA, TPT1, FUCA2, CCDC71,
SIRT4, MSANTD3, CNKSR1, DNAJB4, MTFR2, TMEM43, CHCHD4, RAB11FIP3, CXADR, CCND3, HPCA, CTNNA1, MYH7B, GSS, BARHL1, FKBP3, AHCY, SMARCC1, RAB37, SNAP25, RNF7, CHGB, ZNF799, LRSAM1, FN1,
NUP214, CIC, REX1BD, ACAT1, MED23, MTRNR2L9, EVA1B, RWDD3, COPB2, GSDMD, SCRT1, SCFD1, TYW1, KCTD2, ATP5PD, FZD1, DOCK1, SBDS, GPX1, SCAMP2, THUMPD1, UBE2H, SLC60A2, MANBA, LSM5,
CDC42SE2, ZNF184, CKLF-CMTM1, CKLF, AVL9, DPH6, ITM2C, HYCC1, SPOCD1, YJU2B, LHFPL5, CARHSP1, AARS2, CENPE, SST, NPM2, SNRNP25, POLR3K, NPPB, LARP6, OSGEPL1, SYCE2, IQCE, RBM5, POLDIP3,
TRIT1, TGFB3, AVEN, YTHDF2, RPS29, H6PD, ELK3, PSMD9, HPD, RASSF10, VGF, MTHFD2, HES3, LIN7B, CPNE9, WDR36, CRKL, OSER1, MICALL2, SLC45A4, GTF2H4, ANXA11, GTPBP1, POLQ, RBCK1,
RPS7, ID1, STX8, CFAP52, ZNF391, C12orf57, NAALADL1, SPATA2, PTPRN, SRP19, TMEM9, FGFR4, OPLAH, RBM28, FTH1, RPL35A, DRC9, EVI5, SRRM3, LYL1, GTF2H2, POLD4, NDUFS8, CCNL1, DDAH2,
CCDC117, SLC39A3, E2F6, OGDHL, CDC25B, ARID2, FERMT1, UBFD1, EARS2, INVS, ERP44, SCG3, ETFDH, C4orf46, SETDB2, CAB39L, FAM220A, CHRNB2, NDUFB4, MGAT1, STX16, MARCHF4, TMEM242, PLLP, RRM2B,
OSCAR, NDUFA3, ZHX2, TEFM, UGGT1, LTV1, BICRA, PPP1R18, GDPD3, IL1RAP, ZSCAN25, LSM10, GTF2H2C, EPOP, CEP70, EML2, COA3, CNTD1, EPS15, ANKHD1-EIF4EBP3, ANKHD1, PAK4, GAGE2C, GAGE2B, GAGE2A,
KLHL17, SNX19, BROX, AIDA, TMEM14B, CCNQ, SH3BGRL2, NTSR2, MTRNR2L10, H4C11, EIF3F, RAD23A, DNAJC6, SAYSD1, SVOP, NUF2, USP34, PKIG, SLC17A2, GTF2H2C_2, TPH2, HEMK2, APOM, UBE2L6, BLOC1S5,
PRKAR1A, SMCO4, POM121, KDM3A, PSMD3, ITGB3BP, GREB1, EFCAB7, ITGAV, CYP4V2, HDAC2, TSEN54, CASKIN2, ROBO1, SCGN, H4C12, PGBD5, RPL5, NUDT7, TTC21B, NUP62, IL4I1, ATF5, COX20, TMEM267,
TM7SF2, ZDHHC12, STX18, SLC12A5, TYW1B, TOP3B, TPK1, GTF3C3, SCRT2, KIAA1958, HSDL2-AS1, SNRPB, COMT, TRIM44, MFF, LEMD3, KDM5B, PDRG1, INTS12, GSTCD, AP3S2, SOCS7, NRSN1, LRIF1, GBF1,
CNIH1, ANK1, SF3A3, MANEAL, NOC3L, H3C2, PEX3, CALM2, ADAT2, TMEM9B, STRADA, DNAJC11, CDIP1, FAM167B, SLC25A21, KIAA1191, ATP5MC2, LUC7L2, H4C3, FMC1-LUC7L2, ZNF565, ZNF146, TMA16, ZBTB45, COPS7A,
TCAIM, PHTF1, ACBD6, DCP1A, KANSL3, IFT56, DTD2, UEVLD, RPUSD2, CCNC, YIF1A, NLRX1, KPTN, STRIP1, CPNE4, CCDC92B, PRDX1, TRMO, LZTR1, TRAM1, LMTK3, H2BC11, H2AC11, CTSW, RAD50,
CPPED1, KLHL20, CDK5RAP1, SSC4D, MMP24, POLR2J3, NDUFAF1, TCEANC, NR1H3, ACP2, GCFC2, ZSCAN22, PDE4A, CHRM4, TANK, KCNK12, H2BC5, SLC35E2B, PTP4A2, ARID1B, NFE2L2, AKAP11, BCL2L1, SCN8A, TIMP3,
H1-2, POLR3E, PAPSS1, FUT5, CEP295, POLR1F, MTF2, SCAMP5, TTC39C, GCKR, GALE, FNDC4, DHRS2, TPR, ODR4, TSEN15, STMN3, PLEKHM3, IER3IP1, NDUFS7, C16orf95, SSBP1, PHF19, MRPL40, HIRA,
EEIG2, DMTF1, ASGR1, ACYP2, PIK3R3, MTR, DIABLO, CCDC116, ATL3, GJA10, MASP2, TMEM101, HAVCR1, CCP110, CCDC71L, EBAG9, SSBP2, SLC35A3, POLR1D, LRP10, LNX2, SCAMP3, MST1, MARCHF7, CASC3,
PCBP2, TRIP4, THADA, DHX40, TSFM, SNX29, TSLIG3B, DMAP1, CCDC88A, ZNF165, SLC44A1, AK2, TCTN3, EOLA1, MRPL21, IGHMBP2, SMG8, COX16, TBC1D19, SEZ6L2, EIF2B3, CACNG3, ASPHD1, AAR2, UBE2Q1,
PRAME, MRPL44, CDC73, RHAG, PKD2L2, MAT2A, ATP5F1E, DNMT3A, ADRM1, TSLIG1, RBBP4, PIGBOS1, PIGB, NOL7, LRRC59, H4C15, H4C14, THG1L, E2F5, WASHC2A, SULT1A4, SULT1A3, OSBPL3, METTL13, ZNF843,
PKP4, GRM1, MED15, VPS45, ZNF335, SEPHS2, SUGCT, RANBP2, MPLKIP, HDAC1, H1-4, ABT1, ZNF248, TMEM181, DDB2, PPIL1, PGBD2, CMIP, ZMPSTE24, VWC2L, VILL, TLE2, MAPK8, CLVS1, ZNF746,
ZCCHC7, DCAF10, ADPRHL1, CCT2, POLM, MYLIP, KIF16B, GLO1, GDAP1L1, DHDDS, SETD6, RETSAT, H4C5, ZSCAN9, PTPRS, HPS5, GTF2H1, TJP3, KCNE1, EIF2D, CRH, NCOA7, NUP107, IRF9, DDX1,
SERPINB1, PTPN11, PPIH, ORC5, KLHL12, G3BP1, PRRG2, PDE1C, NOSIP, COMMD2, RILPL1, ZNF425, ZNF398, CBLL1, TTI2, DUS2, DDX28, UNC80, RITA1, RBM45, H2BC12, H2AC12, DDX54, CTNNB1, CEP170,
SLC35A2, KPNB1, FAM133B, TRIAP1, SNRPD1, HRH3, RSPH3, NET1, LUC7L, CENPC, SMARCC2, USP35, STK38, NCOA3, KIFC3, KCTD21, SELENOH, PRMT5, PHF10, MRPS35, KAT5, WARS2, ING3, EFCAB13, DNAH14,
SRC, NAE1, RBBP5, NBPF1, HMGCS1, H2BC17, H2AC17, TRA2B, CSDE1, SUMF1, SRSF7, NME1-NME2, NME1, MOB4, UQCC6, ST7, SCAND1, RPL10A, KDM4A, FUS, EIF1AD, BANF1, SUPT7L, SLC4A1AP, PALM,
NAGK, IPO9, FAM227B, EXD1, DTWD1, CHP1, CALB1, TOMM22, RPL31, NUP153, BBS5, TIPARP, SREK1, SEZ6, MAPK1, C1orf53, RBSN, NDUFAF5, H3-3B, H2BC21, H2AC21, H2AC20, ESF1, TRDMT1, PCK2,
NRL, CGGBP1, C3orf38, ANKRD36, TXNDC11, RPTOR, H2BC18, ZC3H6, UNC13A, PSMD6, PBLD, PAQR4, HNRNPH3, GOSR1, NUDT4B, HMGN1, UAP1, FGF22, CUL5, BTG2, AGGF1, USP17L5, USP17L30, USP17L29, USP17L28,
USP17L27, USP17L26, USP17L25, USP17L24, UBR4, SPG11, PRR13, NCKAP1L, HES6, HBQ1, GDAP1, SCAND3, TTC4, SRSF10, PMPCB, FH, ZNF595, UTP11, TACO1, SEC14L4, RPS3A, NHLRC1, BIRC3, ZNF564, TATDN3,
SENP2, SEC22B, RPIA, P2RX6, NSL1, HINT3, CLGN, BRIP1, SIRT6, NUFIP2, LMO7, FBXO33, ANKRD24, RAB36, MRPL17, YAE1, SSH2, SLC29A3, SLAMF6, SEC31A, RICTOR, RAMAC, OLA1, MORC3, INTS5,
H2BC8, H2AC8, GPI, EFCAB5, EED, DUSP10, WASL, KCNH6, GRWD1, SLC37A4, RAD9A, LAMTOR5, ECHDC1, VNN3P, TIGD1, SP3, RNF130, IQCB1, EIF4E2, EAF2, CHEK1, ANXA9, SMIM30, RTL10, RBM18,
MRRF, GNB1L, FUT8, ERI1, TRAPPC6B, TM9SF4, NSG2, NINL, KCTD3, FAM149B1, ECD, CADM2, BCL7C, ANGEL2, SIKE1, RPS20, MKLN1, LGR6, GTSF1, DNPH1, ADARB1, PPIP5K2, PMS2, NAF1, INTS6L,
HEATR5B, GPATCH11, GIN1, AIMP2, XRCC2, PELI1, NSUN4, COX18, NEK1, HBS1L, CALM1, RAP1GDS1, GOPC, PDHB, GFER, CDK11A, ATP5MC3, AP3B2, ZNF484, RNF149, PSMG1, PLK5, MLH1, EPM2AIP1, TMEM217,
TBC1D22B, PTP4A1, PFDN1, CLASP2, SLC25A51, SERINC5, RPS26, PREPL, MIA3, LYSMD3, GPN3, FBXO22, FAM216A, CETN3, CD24, CAMKMT, UBR2, THAP6, RABGGTA, MRE11, DRC4, EPM2A, ANKRD49, RTEL1, MTARC2,
WDR48, VARS2, TMEM63A, SCN11A, RNF141, HECTD4, CD8A, CD109, CCDC138, ZKSCAN2, TCAF2, NBN, METTL2B, JMJD1C, IL20, FXN, ANKRD46, TMEM186, SLC25A36, PMM2, NKD1, LRRCC1, LARS2, ENOSF1, ZNF501,
STX3, SDCBP, NRF1, LRRC37A3, HDAC4, ERBB3, AGBL3, TRAF6, TMBIM1, THOC3, SF3B5, RAG1, MVP, MTHFD1, IPO4, FASTKD1, CYP2R1, CFAP418, PPP1R11, PPIL2, H4C9, GPR78, ERRFI1, ERBIN, CEP85,
TAF13, COQ5, CDC42BPA, ACTL6B, SCG2, RPL32, PACC1, CHD1, YARS1, UFL1, UBN2, S100PBP, POLR1B, NANP, KDM1A, FANCI, CNNM2, ZNG1F, ZNG1E, ZNG1C, THAP5, RMND1, RFC1, PIP4P2, PAXBP1,
ERCC1, DNAJB9, CENPW, CDC42, BPHL, DCPH1, AKR1C3, PTK6, PNPLA6, MRPS18C, MRPL58, ITFG2, HELQ, GRPEL2, GOSR2, FBXO4, CHGA, WDSUB1, STMP1, PRODH2, MITD1, MGA, HSPA5, DPY19L4, CHCT1,
TTC33, SPATC1L, SDHAF3, RUNDC3A, RPL15, PDCD2, NKIRAS1, NDUFS3, MAP3K10, KBTBD4, KLHL27, IFNAR1, NALF1, CPED1, UTP20, TSACC, SRSF1, SNX14, SLC5A3, RBM7, RBBP6, RAB18, PPT1, MRPS6, MRPS16,
LCLAT1, ITPRID2, ISOC2, H2BC15, H2AC15, CCT3, C11orf71, TMEM106B, STAM2, SLC44A2, PARPBP, PAFAH2, NUP37, FEM1C, DCAF8, CWC22, ALKBH3, WTAP, UMAD1, TTC23L, TERF2, SOD2, RWDD1, PRMT2, PDLIM5,
KCNJ9, HNRNPA2B1, HBP1, H2BC26, H2AC25, ETAA1, CEP152, CBX3, BRK1, RAD23B, POT1, NSFL1C, NAP1L4, INO80C, GPHRB, EPRS1, BMS1, ANP32B, SNAP29, SLC30A5, PI4KA, MIER1, KCNB1, HIRIP3, GNAI3,
EXOSC9, DNAI4, ZKSCAN8, TADA1, SYP, SPATS2L, LYPLAL1, HACL1, GPR158, ELF2, BTD, ABCC6, PAX6, MMGT1, H2BC4, H2AC6, CNTRL, C5, BAIAP2, ALDH7A1, XYLB, VRK2, TSTD3P, TRIM67, SLC25A13

Factor: ZNF3 (zinc finger protein 3)
